Compounds and their targets, DGIdb
Organism: Homo sapiens
Each line gives the genes, then the name.

INSR (agonist; ChEMBL) -> INSULIN LISPRO PROTAMINE RECOMBINANT
INSR (agonist; ChEMBL) -> INSULIN TREGOPIL
INSR (agonist; ChEMBL) -> INSULIN ZINC SUSP EXTENDED BEEF
INSR (agonist; ChEMBL) -> INSULIN ZINC SUSP PROMPT BEEF
INSR (agonist; ChEMBL) -> INSULIN, PROTAMINE ZINC
INSR (agonist; ChEMBL) -> INSULIN ZINC SUSP PURIFIED BEEF/PORK
INSR (agonist; ChEMBL) -> INSULIN [INJECTION], BIPHASIC
INSR (agonist; ChEMBL) -> INSULIN, ISOPHANE
INSR (agonist; ChEMBL) -> INSULIN HUMAN, ISOPHANE
INSR (agonist; ChEMBL) -> INSULIN SUSP PROTAMINE ZINC PURIFIED PORK
INSR (agonist; ChEMBL) -> INSULIN ZINC SUSP EXTENDED PURIFIED BEEF
INSR (agonist; ChEMBL) -> INSULIN SUSP ISOPHANE BEEF/PORK
INSR (agonist; ChEMBL) -> INSULIN ZINC SUSP PURIFIED BEEF
INSR (agonist; ChEMBL) -> INSULIN ZINC SUSP SEMISYNTHETIC PURIFIED HUMAN
INSR (agonist; ChEMBL) -> INSULIN PURIFIED BEEF
INSR (agonist; ChEMBL) -> INSULIN SUSP ISOPHANE PURIFIED BEEF
INSR (agonist; ChEMBL) -> INSULIN PURIFIED PORK
INSR (agonist; ChEMBL) -> INSULIN ZINC SUSP PURIFIED PORK
INSR (agonist; ChEMBL) -> INSULIN SUSP ISOPHANE SEMISYNTHETIC PURIFIED HUMAN
INSR (agonist; ChEMBL) -> INSULIN ZINC SUSP PROMPT PURIFIED PORK
INSR (agonist; ChEMBL) -> INSULIN ZINC, EXTENDED
INSR (agonist; ChEMBL) -> INSULIN ASPART PROTAMINE RECOMBINANT
INSR (agonist; ChEMBL) -> INSULIN LISPRO-AABC
INSR (agonist; ChEMBL) -> INSULIN ZINC, PROMPT
INSR (agonist; ChEMBL) -> INSULIN SUSP PROTAMINE ZINC PURIFIED BEEF
INSR (agonist; ChEMBL) -> INSULIN ZINC SUSP BEEF
INSR (agonist; ChEMBL) -> INSULIN SUSP ISOPHANE PURIFIED PORK
INSR (agonist; ChEMBL) -> INSULIN ZINC SUSP EXTENDED RECOMBINANT HUMAN
INSR (agonist; ChEMBL) -> INSULIN SUSP ISOPHANE BEEF
INSR (agonist; ChEMBL); INS (TTD) -> INSULIN PEGLISPRO
INSR (agonist; ChEMBL); INS (TTD) -> INSULIN DEGLUDEC
INSR (agonist; ChEMBL, TTD) -> INSULIN, REGULAR, PORK
INSR (agonist; ChEMBL, TdgClinicalTrial) -> INSULIN ASPART PROTAMINE, HUMAN
INSR (agonist; ChEMBL, TdgClinicalTrial) -> INSULIN GLULISINE, HUMAN
INSR (agonist; ChEMBL, TdgClinicalTrial) -> INSULIN DETEMIR
INSR (agonist; ChEMBL, TdgClinicalTrial) -> INSULIN GLARGINE-YFGN
INSR (inhibitor; ChEMBL); IGF1R (inhibitor; ChEMBL) -> KW-2450
INTU (inhibitor; ChEMBL) -> BMS-707035
IRAK1 (TTD); IRAK4 (TTD) -> Indazoletriazolephenyl derivative 1
IRAK1 (TTD); IRAK4 (TTD) -> Pyrazolopyrimidine and thienopyrimidine amide derivative 1
